DES
Homo sapiens, Harmonizome dataset Pathway Commons Protein-Protein Interactions

desmin. This gene encodes a muscle-specific class III intermediate filament. Homopolymers of this protein form a stable intracytoplasmic filamentous network connecting myofibrils to each other and to the plasma membrane. Mutations in this gene are associated with desmin-related myopathy, a familial cardiac and skeletal myopathy (CSM), and with distal myopathies. [provided by RefSeq, Jul 2008] (NCBI Entrez Gene Database, 1674)

Link: http://www.ncbi.nlm.nih.gov/gene/1674
Set type: interacting protein
Association: protein-protein associations from low-throughput or high-throughput protein-protein interaction data
Measurement: association by data aggregation

Genes (523):
STIM1, LENG1, BANK1, WDR41, GSTP1, CATSPERG, PRC1, TARDBP, HSPH1, H2AX, CBL, TPCN2, PPIA, ASF1A, LMNA, SF3B5, NEFM, BCAP31, TTN, CLIP4, SMARCB1, LSM2, HNRNPC, COL1A1, MLH1,
CNOT12, JUP, HADHB, SERPINH1, IPO5, CATSPER1, GCN1, CAPN5, TRPC6, RBM39, GNL3L, XPO5, CCT2, TRDN, RAN, GTSE1, CATSPER3, CATSPERD, TRPV3, SLC25A13, TOPBP1, CALM1, TRPM3, TRPC1, RPL38,
PTP4A2, ZER1, SNRPE, SERPINE1, PDIA4, AHNAK, VIM, SRI, MARCKS, ATP5PO, RHOC, TRIM63, ATP2B3, NONO, HSPB1, TMED10, TRPV1, HNRNPUL1, CKAP4, TUBB, CDC23, DNAJA2, NUP155, FLNB, NT5C3B,
HMGB1, SEC16A, MED30, VDAC3, TGIF2LY, SQOR, TP53, EEF1D, TPM1, CDK2, FIS1, DAZAP1, SNX3, TAF15, HSP90AA1, DYNLL2, TNRC6C, USP42, HMMR, CCDC59, RABAC1, HTR3A, TRPV6, CACNB2, H2BC5,
RER1, RBFOX2, MDH2, ARF1, TRPV2, ABCC3, TAGLN, ACO2, TRPV5, FKBP1B, TXNDC5, PDIA3, MKI67, BCAS2, ASH2L, TMPO, S100A11, CANX, RPS19BP1, YKT6, HNRNPH1, PTPN1, PGAM1, SKA3, ACTN1,
LDHB, YWHAB, AHSG, UPF2, CACNB3, XPO1, VDAC2, PHB1, STAP2, ARL1, POLR2A, TRPC4, YIPF1, GNB2, SYNM, CEP55, LDHA, RPS5, DDOST, SLC25A12, PLEKHA5, MYH11, YWHAH, NCF4, FUBP1,
S100B, MTM1, PRMT1, CCT3, SERPINF1, CUTA, ACTG1, MAPKAPK2, ARCN1, GLUD2, CDC42, VPS51, ACTR1A, TIA1, APMAP, TMX1, SMARCA5, CACNA1S, HEY1, KLF16, RYR1, EEF1G, RAB7A, MAZ, MARK2,
UPF1, H1-3, ANXA3, ACTA2, CALR, HBA2, SRP19, DDX47, PARVA, H4C6, SQSTM1, H1-0, YWHAQ, COPA, PTGDS, UQCRC2, RAB14, CCT7, RPS28, CYC1, NACA, P2RX1, ITSN1, ANXA1, TRPM2,
NUP50, H1-2, RPS3, MYH3, RPS10, TRIM7, RRBP1, SNRNP35, GAPDH, GIPC1, TPM3, HIKESHI, IER3IP1, ACTG2, TUBA1C, ITPR3, IMMT, RPN1, ATP5F1A, ABHD16A, PPIF, HOXC9, ITGB4, RNPC3, ARF4,
SNAP29, CFL1, RYR3, ATP5F1B, ANKRD18A, TFRC, RAPGEFL1, CSE1L, PDCD7, PRDX5, HOXA9, CACNB1, HOXB9, CAPN1, NEB, S100A10, MAP7D2, CTSB, WDR48, ITGB1, VDAC1, TRPM1, CEP250, CTPS1, SHMT2,
TPM4, ITPR2, HTR3B, AHCY, PKD1, TRPC7, FH, TRPA1, CD44, MYL12A, CCT5, BACH1, CHAF1A, BSG, ATF2, VAT1, SELENBP1, RPS7, TSC2, S100A1, CATSPER4, MUC2, ATP2A2, UQCRC1, SACK1D,
ACTB, RALY, CCT4, AGR2, CACNG2, H2AC13, ALDOA, FSCN1, SLC25A23, DYSF, ANXA5, SNAPIN, MAP2K6, CACNA1E, HSPD1, MYH10, ARL8B, PRPF31, TRPV4, NME2P1, FCGBP, CKB, RAB1A, CLIC1, FLYWCH1,
CACNA1A, CACNA2D2, DLD, PHB2, ERP29, GABARAP, CACNB4, TRIM33, CTNNB1, PARP12, ATP1A1, NDRG1, CACNA1B, CAD, SAP18, TRPC5, ACTN2, SNRPA, MCOLN3, RPS27, TXN, CPSF6, NCOR1, RPL35A, MED8,
SFN, TERF2, CATSPER2, IGKC, KRT8, ZNF768, MYH7, MZT2B, ACTN3, RAB2A, RPS16, FBXO32, RAD23B, TRPM7, MYH9, SMURF2, MYL6, ORAI1, STIP1, RPL17, PPIB, FIP1L1, RPL29, AURKB, PCNA,
ENO1, TACSTD2, SHBG, HNRNPA2B1, RAB8B, PTBP3, TMSB4X, SYNC, TUBB2A, TFCP2, PLS3, LSM14A, SPTAN1, GANAB, ACADVL, TIMM9, BET1, COX5B, H1-6, PGK1, AP3B1, RPL30, ERO1A, GFAP, ANXA6,
ROCK1, SEPTIN9, ACER3, TNPO1, MYH2, PDCD6, HNRNPA1, RCBTB1, PCBP1, RPS14, TAGLN2, SSBP1, RAB2B, ATP2A3, MYDGF, GRPEL1, CAMSAP3, CS, RPRD1A, TPCN1, HSP90AB1, TRPM6, CAP1, HK1, TRPC4AP,
TXN2, VASP, RPS2, UBC, HSP90B1, FLNC, SSRP1, PKM, RPL11, DSP, CACNA2D3, MYLK2, RAB11A, PLPP2, EIF2A, HADHA, CATSPERB, CTTN, AIFM1, RAC3, SEC24B, ATP2B4, CACNA1D, TNPO2, ITPR1,
CLASP1, MYL3, HSD17B3, PRPF19, CNGB1, ESS2, RPS11, PFN1, EIF5A, HOXC8, CRYAB, CAB39L, LGALS4, GLS, ZMAT5, PSMD2, CNGA1, MSX1, RAE1, CLIC2, ELP6, PMS2, ASS1, CACNA1C, KRT7,
RYR2, NDFIP2, SNRNP70, OAT, ARAF, CTNND1, RPS4X, YWHAE, HTR3D, SEC61A1, HTR3C, CALU, CACNG4, ABL1, ANAPC10, SFXN1, VAMP8, MCOLN1, TUBA1A, VAPA, TPRG1L, SLC2A1, RAB10, UBD, BASP1,
P4HB, CELF2, CYCS, SLC3A2, DDX39B, CUL2, MSANTD4, TIMM44, ATP2B2, IL20RA, YWHAZ, THOC2, EXOC3, TCP1, TRIM23, SP1, PPIL1, ANXA2, APRT, TRPC3, HSPE1, ALYREF, GATAD2A, NPM1, TRPM8,
C1orf35, MCOLN2, ITGA2, S100A2, TPI1, COA5, PRKACA, EEF2, PTPRH, RTN4, NDUFS8, ATP2B1, MYH13, TF, TRIP11, COLGALT1, DNAJC9, RAB23, BCL7C, KRT18, KRT17, YWHAG, PRDX3
